Organism: Gallus gallus
Source: miEAA, miRBase Seed family mature

microRNAs (2):
gga-miR-210a-3p gga-miR-210b-3p

microRNA set: UGUGCGU
